Transcription factor: ZNF737 (zinc finger protein 737)
Species: Homo sapiens
Database: ChEA3 tissue library, circulatory
Content: genes co-expressed with the factor in samples of this tissue

Co-expressed genes (300):
ZNF260, ZNF420, ZNF573, SRP72P2, ZNF195, SLC18A1, ZNF559, ZNF876P, ZNF812P, PTPN2P1, OSGEPL1, INSL4, ZNF484, CTPS2, AP000866.1, AC104651.2, RPL9P30, OR7A5, ZFP1, MARCHF7, ZNF93, GAPDHP39, WSCD2, ANKRD20A4P, FBXL13,
AC004980.9, ZNF564, RP1-274L7.4, RP11-64D22.1, POFUT3, CEP126, FANCM, THAP9, LRRTM4, AGBL1, CRBN, DYDC2, ZNF33B, AP5M1, AP000654.5, CACNG2, GLRA3, ICE2, PRMT8, ACTG1P9, RP11-56B16.2, SPINK5, ZNF429, ZNF610, SLC22A25,
TPK1, HDAC1P2, RPS7P15, ANKRD20A1, SDR42E1, PPWD1, RP11-407P15.1, SYF2P2, RPL13AP17, POU5F1P5, SEPTIN7P1, RPL7P15, RP11-744K17.8, RGPD4, RP11-665C16.1, DENND10P1, RPS3AP32, ADAM3A, RP11-759L5.2, VDAC1P11, RP11-144O23.8, RPL9P32, ZP2, RP1-37E16.12, SYT10,
RPL7P24, RPL23AP52, CTD-2666L21.1, RP11-477G18.2, NPM1P37, KRT18P7, ST13P10, TMPRSS15, RP11-382J24.2, ATP8A2P3, GPX6, RP11-29O13.1, KRT18P37, ZNF709, RP11-697N18.2, CLCN3P1, ATP5MC2P1, ZNF184, CTD-2270N23.1, PKD1L3, PEX1, TBC1D26, SLC6A2, CTD-3145H4.1, RP11-278C7.1,
AP1B1P1, RP11-195B21.3, TRIM60P14, RPL7P56, RP11-101E3.5, RP11-26H16.1, TMPRSS12, RPL21P134, RP11-571F15.3, GLRX3P2, RP3-455H14.1, DUTP1, RPL36P16, GRM5, MYT1, RPS3P7, EIF4EP5, NPAT, ST13P11, SINHCAFP1, VSX1, RP11-560B16.5, BLOC1S5, ST13P21, RP11-204K16.1,
C4orf50, LYPLA1P3, NDUFAF4P2, CNOT7P1, PSMD8P1, SLC25A5P4, CTC-454I21.3, VPS26AP1, H2AZP3, EEF1GP4, ST13P12, RP11-573G6.2, CTD-2410N18.1, PSMD12P1, AC009263.2, HAUS1P2, TADA1, ALDOAP1, RP11-391L3.5, CTC-523E23.10, RP11-477G18.1, RPL21P71, PPIAP19, RPL23AP85, ATP5MC2P4,
RPL3P12, ATP6V0E1P2, RP11-760D2.13, RBISP1, ATP5MGP3, FDPSP3, DPY19L2P4, CTD-2017C7.3, NANOGNB, COX6A1P3, NPM1P45, RP11-213G2.5, USP8P1, RP11-90E9.1, SPAG11A, CLIC1P1, RP5-837M10.1, MED28P8, RP11-333A23.1, GLULP6, NLRP13, RP11-359P18.1, DSG4, RP11-1084J3.1, THAP12P5,
RP11-809H16.3, RP11-1021N1.1, RP11-321L2.3, AP000275.64, OR4F4, RP11-429P7.1, SEPTIN14P1, RP11-384C12.1, SDAD1P3, HMGB1P42, AP000593.5, MED15P7, RP11-170L3.7, OR4F17, ABCD1P2, TUBAP4, AC011998.2, ARL2BPP6, SEPTIN14P24, ANKFN1, OR4F5, RP11-42O15.2, IGHV3-16, XXBAC-BPGBPG24O18.1, ERHP1,
RP11-486M3.2, MTND2P31, RP11-448N11.2, RP3-522P13.1, OR11K2P, RP11-552J9.9, RP11-812E19.5, C14orf39, DSCAM, OR5AZ1P, DNAJA1P1, RPL5P33, PAICSP3, SEPTIN7P5, OSTCP2, YWHAZP5, RP11-618P13.1, RPL23AP29, HMGN2P19, RPS3AP14, RPS7P5, RP11-669B18.1, SDAD1P2, CTB-1144G6.5, RP11-500M8.6,
HNRNPA1P73, RPLP0P7, RP11-449L13.2, RP11-254G11.1, RP11-77G22.2, HNRNPDLP2, UBE2NP1, HMGB1P48, ZNF214, PON1, CCDC90B, NPM1P28, RP11-522B15.6, RP11-400K9.2, CYP51A1P1, HYAL4, RNASEH1P2, LILRP1, RP11-392P7.1, RPS7P13, AC073465.1, UBA52P3, HMGB1P26, USP9YP4, TPTE,
HSPA8P7, SUMO2P20, HNRNPA1P58, SEPTIN7P4, IFT88, ZNF565, RP11-84C10.1, RPS23P10, SLC25A5P8, RP11-204C16.4, ST13P5, AD000091.3, ST13P19, TPT1P14, OXT, RP11-1036F1.1, AC105402.2, AC092573.2, CELA3A, RP11-481K9.4, HNRNPKP2, RP11-156F23.2, RP11-382N13.3, HTR3B, RP11-83M16.3,
RP5-878I13.1, STPG2, RP11-142C4.4, SORCS3, MFSD8, RP11-123M21.2, TMLHE, MMP13, WDR48, EEF1B2P2, HIBCH, GNG5B, RPS27AP1, RP11-379B18.1, RPF2P1, GYG1P3, GPALPP1, IGSF11, GAPDHP24, OSTCP6, AF196972.4, EEF1B2P7, BRD7P2, RPS3P6, MAGOH3P
